Gene list: RNA Biosynthetic Process (GO:0032774)
Species: Homo sapiens
Database: Enrichr library GO Biological Process 2026
Set type: genes annotated to a Gene Ontology biological process
Resource: http://www.geneontology.org/

Genes (151):
AFF4, TBP, TOPORS, RBM39, HNRNPK, NELFCD, RRAGC, DDX17, POLA2, RBM3, BAZ2A, MLF1, POP1, EXOSC9, DEDD2, MKRN2, ADARB2, RPP14, DIS3, HNRNPH3, EXOSC8, TAF7, ADAD1, POP4, EXOSC6,
RNASEL, PAX8, DHX8, POLR3A, ATXN1, DUSP11, BRF1, MTERF1, PRIM2, PRMT5, NELFA, RSF1, NFKBIB, TAF13, RBM4, ELL3, TERT, POP5, PABPN1, NAT14, HELB, RNPS1, FUBP3, HNRNPUL1, POLR2B,
DTX1, HNRNPL, THAP1, POP7, DIS3L, XRN2, EXOSC5, AFF2, TAF5, NELFB, TBPL2, SMAD2, XAB2, EXOSC3, HNRNPD, TCEA2, ISG20L2, TBPL1, PWP1, MEF2A, EXOSC1, BICD1, DDX20, SYNCRIP, SMARCA5,
MED20, TAF4, EXOSC4, AFF3, ISG20, DKC1, NELFE, POLR2A, EXOSC10, TAF6, TAF10, SUPT4H1, POLR3B, RPP30, PRPF4, RBMS2, ADAR, EXOSC7, DDX54, FASTKD2, GTF2B, AEN, HNRNPF, TAF12, RPP40,
ELAVL4, SMN1, HNRNPU, POLA1, PTMA, EPC1, ADARB1, SETX, CELF2, RBMS1, DNTTIP2, RMP24, M1AP, REXO4, NCOA6, AFF1, RNGTT, ADAD2, SMAD1, RBM5, TFIP11, E2F1, THRB, CREB3, NUFIP1,
NOVA1, RMP64, MPHOSPH10, SCX, RPP25, TTF1, ZCCHC8, EXOSC2, SNRNP40, NR4A2, RPP38, HOXD3, HNRNPH1, PRIM1, HNRNPDL, TTF2, NKX2-8, RBM6, SMAD4, RBPMS, ZNF830, TAF1B, SUPT5H, PPP5C, PABPC4,
CREBL2
